microRNA set: MALT1
Species: Homo sapiens
Database: miEAA, NPInter mature

microRNAs (20):
hsa-miR-519a-3p, hsa-miR-3173-3p, hsa-miR-138-2-3p, hsa-miR-200b-3p, hsa-miR-143-3p, hsa-miR-449c-3p, hsa-miR-1202, hsa-miR-516b-3p, hsa-miR-548c-3p, hsa-miR-34b-3p, hsa-miR-519b-3p, hsa-miR-519c-3p, hsa-miR-200c-3p, hsa-miR-371a-3p, hsa-miR-548q, hsa-miR-429, hsa-miR-649, hsa-miR-513a-3p, hsa-miR-3148, hsa-miR-4267
